Breast HCC-1143 PDB:200001 HCC1143 R3-1
Homo sapiens, Enrichr library ProteomicsDB 2020

Set type: proteins with high abundance in a cell line or tissue by mass spectrometry
Resource: https://www.proteomicsdb.org/

Genes (231):
ABCG2 ABL2 ABRACL ADAM15 ADAT1 ADCK5 ADSS1 AHCY AHDC1 AHNAK2 ALDH1A3 ANXA3 AP2B1 APOBEC3B AREG ARHGAP39 ARL2 ARL6IP1 ASS1 AZGP1 BAP1 BARD1 BAZ2B BCOR BOD1
BOLA1 BSPRY CA8 CALML5 CAND1 CASZ1 CAV1 CAV2 CBFA2T2 CCND1 CCPG1 CCT4 CCT7 CD109 CD59 CEACAM1 CHURC1 CLN3 CLSPN CSNK1A1 CSPP1 CSTB DCUN1D4 DHX9 DIP2A
DNAH10 DNLZ DSC3 EFEMP1 EFHD1 EPC1 EPN3 EPPK1 ETHE1 EVI5 EXOC2 FAAP100 FBP2 FBXO11 FCER1G FCHSD1 FER1L4 FRMD6 GAN GCSH GIPC2 GLRX2 GTF2IRD1 HACL2 HCFC2
HEATR6 HELB HPRT1 HSCB IFT74 IMPA2 IPO4 IQGAP3 ITGAV JUP KDELR3 KDM6A KIF14 KLC3 KLHDC2 KRT14 KRT15 KRT16 KRT17 KRT19 KRT23 KRT6A KRT6B LAMA3 LAMB3
LAMC2 LARP6 LATS1 LDAF1 LGALS1 LYST MAGOH MAL2 MANSC1 MAP3K6 MBTPS1 MMADHC MOB1A MUC1 MYL6 NDEL1 NINJ1 NOTCH3 NPEPPS NR2C2AP NSMCE2 NUDT14 NUDT5 OAT PAK4
PATZ1 PDXK PHF12 PHF21A PIEZO1 PIGQ PIP4K2C PKIB PKP1 PLAUR PLD1 PLXDC2 PLXNA2 POC5 POLI POP4 PPP1R14C PRKAG2 PRSS23 PTPN14 PTPRG RAB12 RAB1B RAC3 RASSF7
REEP3 REST RGL2 RIC1 RNH1 RPS15A RPS9 S100A10 S100A11 SACK1H SAMD4B SCNM1 SDCBP SEC14L2 SENP6 SERPINA7 SFRP1 SH3RF1 SIK2 SLC25A1 SLC25A5 SLC35B2 SLC52A2 SMURF2 SNX14
SORBS2 SOX9 SPINT2 SREBF2 SRSF3 STAP2 STARD13 SULF2 SURF4 SVIL TACSTD2 TAGLN2 TANC2 TBC1D22B TBX3 TFAP2C TGFB2 TGFBR1 THEM6 TIMP3 TK1 TMED10 TMED3 TMEM50A TNRC18
TNRC6C TP53 TP53I11 TPCN1 TPD52 TRAPPC6A TRERF1 TRIM29 TRIM47 TRIM59 TRPS1 TSR3 TTC12 TTC21B TUBGCP5 TYMP UBE2H UBE2T UNG UQCR11 USP40 VPS4B VTN WDHD1 ZBTB10
ZBTB44 ZDHHC13 ZEB1 ZFTRAF1 ZNRF1 ZYG11B
